Organism: Macaca mulatta
Source: Gene Ontology annotations
Aspect: biological process
Evidence codes: IBA biological aspect of ancestor; IEA electronic annotation

Genes annotated directly (2):
- PARG (poly(ADP-ribose) glycohydrolase): involved in, IBA
- TGDS (TDP-glucose 4,6-dehydratase): involved in, IEA

Further genes annotated to more specific terms (34):
B4GALNT2, CMAH, CMAS, CSGALNACT1, EXTL2, FCSK, FUOM, FUT8, GFPT1, GFPT2, GFUS, GMDS, GMPPA, GMPPB, GNE, GNPDA1, GNPDA2, GNPNAT1, HK1, MPI, NAGK, NANP, NANS, PGM3, PMM1,
PMM2, SLC35C1, UAP1, UAP1L1, UGDH, UGGT1, UGGT2, UGP2, UXS1

GO term: nucleotide-sugar metabolic process
The cellular chemical reactions and pathways involving nucleotide-sugars, any nucleotide-carbohydrate in which the distal phosphoric residue of a nucleoside 5'-diphosphate is in glycosidic linkage with a monosaccharide or monosaccharide derivative.
Identifier: GO:0009225
Synonyms: nucleotide-sugar metabolism
Parent terms: is a nucleoside phosphate metabolic process; is a carbohydrate derivative metabolic process
Child terms with annotated genes: UDP-alpha-D-glucose metabolic process (3); UDP-N-acetylglucosamine metabolic process (10); nucleotide-sugar biosynthetic process (26); UDP-N-acetylgalactosamine metabolic process (3); GDP-mannose metabolic process (9); UDP-D-xylose metabolic process (1); GDP-L-fucose metabolic process (6); CMP-N-acetylneuraminate metabolic process (5); UDP-glucuronate metabolic process (2)
